# siderophore-iron transmembrane transporter activity

Organism: Escherichia coli K-12
Source: Gene Ontology annotations
Aspect: molecular function
Evidence codes: IEA electronic annotation; IMP mutant phenotype; NAS non-traceable author statement

Enables the transfer of a solute or solutes from one side of a membrane to the other according to the reaction: siderophore-iron(out) + H+(out) = siderophore-iron(in) + H+(in).

Genes annotated directly (2):
- cirA (Fe-catecholate outer membrane transporter CirA): enables, IMP PMID:2139424; IEA
- fhuE (ferric coprogen/ferric rhodotorulic acid outer membrane transporter): enables, IMP PMID:31098021; IEA

Genes annotated directly: enables, IEA (5):
fecA, fepA, fhuA, fiu, pqqU

Complexes and other annotated entities (4):
- Ferric-citrate outer membrane transporter complex: enables, NAS PMID:12618451
- fiu outer membrane transporter complex: enables, NAS PMID:12746439
- Uncharacterized yncD-DHBS outer membrane transporter complex: enables, NAS PMID:20420522
- Ferric-coprogen outer membrane transporter complex: enables, NAS PMID:2162465

Further genes annotated to more specific terms (10):
fecE fhuB fepD tolC fepC fepG fepE entS fhuC acrB

Identifier: GO:0015343
Synonyms: iron-siderophore transporter activity
Parent terms: is a iron chelate transmembrane transporter activity
Child terms with annotated genes: siderophore uptake transmembrane transporter activity (8); ferric-enterobactin transmembrane transporter activity (6); enterobactin transmembrane transporter activity (4)
